Disease: Common Variable Immunodeficiency
Species: Homo sapiens
Database: DisGeNET, curated associations
UMLS: C0009447
Class: Disease or Syndrome

Associated genes (15):
- ICOS (inducible T cell costimulator): score 0.80; CTD, ORPHANET; 0 papers
- NFKB2 (nuclear factor kappa B subunit 2): score 0.78; CTD, ORPHANET; 2 papers
- TNFRSF13B (TNF receptor superfamily member 13B): score 0.70; CTD, GENOMICS_ENGLAND, ORPHANET; 2 papers
- CD19 (CD19 molecule): score 0.60; CTD, ORPHANET; 1 papers
- CR2 (complement C3d receptor 2): score 0.60; CTD, ORPHANET; 1 papers
- TNFRSF13C (TNF receptor superfamily member 13C): score 0.60; CTD, ORPHANET; 0 papers
- NFKB1 (nuclear factor kappa B subunit 1): score 0.56; CTD, ORPHANET; 1 papers
- MS4A1 (membrane spanning 4-domains A1): score 0.51; CTD, ORPHANET; 2 papers
- CD81 (CD81 molecule): score 0.51; CTD, ORPHANET; 1 papers
- CTLA4 (cytotoxic T-lymphocyte associated protein 4): score 0.35; GENOMICS_ENGLAND; 1 papers
- IL21 (interleukin 21): score 0.35; CTD; 0 papers
- IKZF1 (IKAROS family zinc finger 1): score 0.33; CTD; 0 papers
- IRF2BP2 (interferon regulatory factor 2 binding protein 2): score 0.32; GENOMICS_ENGLAND; 1 papers
- PRKCD (protein kinase C delta): score 0.30; ORPHANET; 1 papers
- TNFSF12 (TNF superfamily member 12): score 0.30; ORPHANET; 1 papers
